Organism: Rattus norvegicus
Source: Rat Genome Database disease ontology annotations
Evidence codes: ISO sequence orthology

Genes annotated directly (1):
- Dchs1 (dachsous cadherin-related 1): ISO from ClinVar PMID:28492532

Genes annotated directly: ISO from ClinVar (80):
Ampd3, Arhgef2, Arhgef40, Arih2, Asmtl, Ccdc28a, Cdca2, Cdcp1, Clic6, Clspn, Cnot12, Col4a2, Coro2a, Dapk1, Dyrk1b, Ehbp1, Elovl5, Ephb6, Eppk1, Fam168b, Fras1, Gabrb3, Grin3a, Has1, Hivep1,
Hrh2, Igf2r, Igsf3, Ints3, Itgal, Kcnj10, Larp4b, Lats1, Leng9, Lingo3, Lrp10, Lrrfip1, Man2b1, Mfhas1, Mlxipl, Mrrf, Napsa, Nr3c2, Numa1, Oxa1l, Pacsin2, Pars2, Plagl1, Pole, Ptgfr,
Ptpn21, Qtman, Rabep2, Rbm12b, Recql5, Rpl36, Sacs, Scnn1g, Slc27a5, Slc7a2, Smc1b, Specc1, Spen, Stil, Syt7, Tango6, Tdp1, Tenm3, Tex15, Tgfbr1, Tln2, Tmcc3, Tmem121, Trpm4, Trpv4,
Tsks, Vac14, Vipr2, Ylpm1, Zfp668

Disease: myoepithelioma
A sweat gland benign neoplasm that is composed_of outgrowths of myoepithelial cells from a sweat gland.
Identifier: DOID:2661
Synonyms: benign myoepithelioma; myoepithelial adenoma; myoepithelial neoplasm; Myoepithelial Tumor; Myoepithelial Tumors; Myoepitheliomas
Parent terms: is a sweat gland benign neoplasm; is a Complex and Mixed Neoplasms
